Organism: Bos taurus
Source: Gene Ontology annotations
Aspect: biological process
Evidence codes: IEA electronic annotation

Genes annotated directly (1):
- PAX4 (paired box 4): involved in, IEA

GO term: intestinal enterochromaffin enteroendocrine cell differentiation
The process in which relatively unspecialized cells acquire specialized structural and/or functional features of an intestinal enterochromaffin enteroendocrine cell. Enterochromaffin enteroendocrine cells are found in the gastrointestinal mucosa and secrete serotonin and some neurotransmitters including enkephalins and substance P.
Identifier: GO:7770020
Synonyms: type EC enteroendocrine cell differentiation
Parent terms: is a enteroendocrine cell differentiation; is a neuroendocrine cell differentiation
